Gene group: Pleckstrin homology domain containing (PLEKH)
Species: Homo sapiens
Database: HGNC gene groups
Description: Pleckstrin homology domain (PH domain) is a protein domain of approximately 120 amino acids that occurs in a wide range of proteins involved in intracellular signaling or as constituents of the cytoskeleton.   This domain can bind Phosphatidylinositol lipids within biological membranes (such as Phosphatidylinositol (3,4,5)-trisphosphate and phosphatidylinositol (4,5)-bisphosphate ), and proteins such as the Betagamma-subunits of heterotrimeric G proteins, and protein kinase C. Through these interactions, PH domains play a role in recruiting proteins to different membranes, thus targeting them to appropriate cellular compartments or enabling them to interact with other components of the signal transduction pathways.
Identifier: HGNC group 682
Child terms with annotated genes: BAR-PH domain containing (16)

Members (191):
ADAP1 PLEKHA4 PLEKHB2 SPATA13 PLEKHJ1 RASAL2 ARHGAP21 DNM1 AKAP13 PSD2 SH3BP2 CYTH4 ARHGEF4 SPTBN2 GRB14 PHLPP2 ADAP2 BTK OSBPL7 DOK4 RASA2 PHLDB1 PLEKHH1 DOK6 ARAP3
FERMT3 SBF1 ARAP1 GRB10 PSD SPTB PLEKHF1 AFAP1L1 PHETA1 DOCK10 PLEKHA7 PLEKHG1 ARHGEF2 FARP1 PLEKHD1 PRKD2 PLEKHG7 VAV2 PLEKHS1 MCF2L FGD2 PLEKHG4 CNKSR2 TIAM2 ARHGAP23
RTKN2 PLEKHM2 PLEKHA1 DGKD OSBPL3 FGD1 IRS1 ITK AKT3 DOCK9 FGD4 ARHGEF16 VAV3 MYO10 PHETA2 AKT2 PHLDB2 PRKD3 ARHGEF26 FARP2 RASGRF1 DNM2 GAB2 GAB1 CYTH2
AFAP1L2 SOS1 OSBPL10 SH2B1 APBB1IP PLEK2 ITSN1 RASA1 KIF1A SKAP2 ARHGAP22 PSD3 PLEKHG2 PLEKHH2 RALGPS1 DNM3 OSBPL5 OSBPL8 NET1 PREX1 VEPH1 PLEKHM1 PLEKHO1 KIF1B PLEKHA3
PLEKHA5 DAPP1 ARHGEF18 ARHGAP12 FERMT1 PHLDB3 PSD4 AFAP1 SOS2 VAV1 RASA3 SNTB1 OSBP PLCG1 GRK3 SBF2 PLEKHG6 PLEKHO2 SKAP1 PLEKHA8 PLEKHF2 PRKD1 OSBPL11 ARHGAP15 PLEKHG3
ROCK2 ANLN GAB3 RASA4B ARHGAP25 PHLPP1 TIAM1 CYTH3 PLEK ARHGEF6 RASAL1 SPTBN4 CYTH1 FERMT2 CDC42BPG PLEKHA6 PLEKHM3 PLEKHH3 RASGRF2 RTKN RALGPS2 BCR CERT1 ARHGEF7 RAPH1
GRK2 BMX PLEKHG4B SWAP70 OSBP2 PLEKHA2 TRIOBP ARHGAP24 DGKH AKT1 IPCEF1 PLEKHN1 SH2B2 PLEKHB1 FGD3 PLD1 EXOC8 CADPS2 CADPS OSBPL9 TEC SPTBN1 PHLDA2 CNKSR1 ARHGEF9
PLEKHG5 DOK5 FGD6 GRB7 ABR ROCK1 MPRIP DEF6 FGD5 ARAP2 SH2B3 ARHGAP9 IRS2 DOCK11 GAB4 ARHGAP27

Further genes annotated to more specific terms (16):
- AGAP2 (ArfGAP with GTPase domain, ankyrin repeat and PH domain 2)
- APPL2 (adaptor protein, phosphotyrosine interacting with PH domain and leucine zipper 2)
- ACAP3 (ArfGAP with coiled-coil, ankyrin repeat and PH domains 3)
- AGAP11 (ArfGAP with GTPase domain, ankyrin repeat and PH domain 11)
- ASAP2 (ArfGAP with SH3 domain, ankyrin repeat and PH domain 2)
- ASAP1 (ArfGAP with SH3 domain, ankyrin repeat and PH domain 1)
- ACAP2 (ArfGAP with coiled-coil, ankyrin repeat and PH domains 2)
- AGAP6 (ArfGAP with GTPase domain, ankyrin repeat and PH domain 6)
- AGAP3 (ArfGAP with GTPase domain, ankyrin repeat and PH domain 3)
- AGAP1 (ArfGAP with GTPase domain, ankyrin repeat and PH domain 1)
- ASAP3 (ArfGAP with SH3 domain, ankyrin repeat and PH domain 3)
- AGAP5 (ArfGAP with GTPase domain, ankyrin repeat and PH domain 5)
- ACAP1 (ArfGAP with coiled-coil, ankyrin repeat and PH domains 1)
- AGAP9 (ArfGAP with GTPase domain, ankyrin repeat and PH domain 9)
- APPL1 (adaptor protein, phosphotyrosine interacting with PH domain and leucine zipper 1)
- AGAP4 (ArfGAP with GTPase domain, ankyrin repeat and PH domain 4)
